Organism: Mus musculus (genes given as human orthologs)
Source: Harmonizome dataset ChEA Transcription Factor Targets 2022
Set type: transcription factor
Association: target gene-transcription factor associations from low-throughput or high-throughput transcription factor functional studies
Measurement: association by data aggregation

Genes (981):
AACS AAMP ABHD5 ABHD8 ABLIM2 ABTB2 ACAT1 ACBD3 ACOT2 ACOT7 ACTN4 ACVR2A ADAM15 ADAM19 ADAM22 ADAM23 ADAMTS18 ADAMTS8 ADCY3 ADCY5 ADCY8 ADCY9 ADRA2A ADRA2C ADRB1
ADRM1 AEBP1 AFF4 AGPS AGTPBP1 AHCTF1 AKAP9 AKT1 AMIGO2 AMMECR1 AMOTL2 ANKRD10 ANKRD12 ANKRD13C ANKRD17 ANKRD9 ANKS6 AP3S1 ARCN1 ARF1 ARHGAP24 ARHGAP28 ARHGAP8 ARIH2 ARL4A
ASPSCR1 ASXL1 ATAD1 ATF1 ATG4B ATP10A ATP13A2 ATP2B1 ATXN1 ATXN2 ATXN2L ATXN7 AXIN2 AZI2 B3GALT6 B3GAT1 B4GALNT1 B4GALNT3 B4GALT1 B4GALT5 B4GALT6 BACH2 BAG1 BAIAP2L1 BAK1
BARD1 BASP1 BCAN BCL2L11 BCL7A BCOR BFSP1 BMP2 BMP2K BMP7 BMP8A BMPER BNIP2 BNIP3L BOLA3 BRD1 BRD4 BRSK1 BRSK2 BRWD1 BTBD3 BTBD9 BTF3L4 C1GALT1 C1QL2
CABP7 CACNA1H CACNA2D1 CACNB2 CACNG2 CADPS CADPS2 CAMK2B CAMK2G CAPN2 CAPN5 CAPN7 CASD1 CASK CASP3 CASQ2 CBL CBLN1 CBX3 CBX7 CCDC3 CCNE2 CCNL2 CCT7 CD2AP
CD47 CDC14B CDC42 CDC42BPB CDC42EP4 CDC42SE1 CDC50B CDCA4 CDH15 CDH4 CDK2AP1 CDK5R1 CDK5RAP2 CDKN2A CDX1 CEBPA CEBPB CH25H CHCHD7 CHD1L CHML CHRNA7 CIDEA CITED1 CITED4
CLCF1 CLDN3 CLEC11A CLK4 CLOCK CNKSR3 CNNM1 CNNM3 COBLL1 COL23A1 COL2A1 COMMD3 COMP COPB1 CORO1C CPA2 CPD CPEB2 CPNE2 CPNE5 CREB1 CREB3L1 CRELD2 CRTAP CRY1
CSE1L CSF1 CSK CSRP3 CST3 CSTF2 CTBP2 CTDP1 CTNNB1 CTTNBP2 CTXN1 CUL1 CXCR4 CXXC5 CYP2S1 DACT1 DAG1 DBNDD2 DDAH1 DDHD1 DDX21 DDX3X DDX51 DEDD DEK
DENND2C DHRS4 DHX32 DIABLO DISC1 DLGAP3 DLK1 DLL1 DLL4 DMRT1 DMRTA2 DMTF1 DMTN DNAJA2 DNAJC5 DNM1 DNMT3B DOCK8 DOK2 DONSON DPF3 DPM1 DPPA5 DRD4 DRG1
DTNB DUSP10 DUSP2 DUSP8 E2F1 E2F6 EED EFNA5 EHMT1 EIF2AK3 EIF4ENIF1 EIF5 EIF5A2 ELAVL2 ELK4 ELOVL5 ELOVL7 EML4 ENDOD1 EOMES EPAS1 EPB41L1 EPC1 EPHB4 EPHX2
EPM2A EPS15 ERCC5 ESPN ESX1 ETS1 EVL EVX1 EXOC8 EXOSC2 EXOSC8 EXT1 EXT2 EYA3 FAAH FANCM FASN FBLIM1 FBXL14 FBXL3 FBXL5 FBXL7 FBXO21 FBXW4 FCHO2
FCHSD2 FDX1 FEM1B FEM1C FGF13 FGF18 FGF4 FGF5 FGF9 FGFR2 FGFRL1 FHOD3 FKBP1A FKBP1B FKRP FLT3 FMNL1 FMR1 FNDC3A FNDC4 FOXA1 FOXC1 FOXD1 FOXE1 FOXE3
FOXF2 FOXG1 FOXL2 FOXN2 FOXO6 FOXQ1 FRMD4B FSCN1 FST FUBP1 FUT8 FYN FYRD1 FZD1 FZD5 FZD8 GABRB3 GAD1 GALNT1 GALNT10 GALNT11 GALNT4 GALR3 GARS1 GAS1
GATA2 GBA2 GBX2 GCLM GDF3 GEMIN7 GFER GIT2 GJA1 GJB2 GJC1 GLUD1 GMFB GNAQ GNAZ GNB1 GNG10 GNG12 GOLPH3 GORASP2 GPAM GPBP1 GPC3 GPC4 GPC5
GPR150 GPR176 GPR26 GPSM1 GPX3 GRIA4 GRIN2D GRSF1 GSC GSK3B GTF2F2 HACE1 HAS3 HBEGF HCK HCRTR1 HECA HERPUD2 HES6 HEXB HEY1 HGFAC HIF1A HIGD1A HIVEP2
HMGB3 HOMER1 HOMER2 HOXA13 HOXB13 HOXD13 HOXD9 HRK HS3ST6 HS6ST2 HSP90AA1 HSPD1 HTATIP2 HTR7 HTRA1 ICA1 ID1 IFNGR2 IFT140 IGFBP3 IGSF11 IGSF21 IHH IL17RA IL6ST
INA INHBB INSL5 INSL6 INSM1 IRX1 IRX2 ITGA6 ITGB1 ITGB5 ITPK1 ITPR2 ITSN2 JARID2 JOSD1 JPH1 KCNA3 KCNA7 KCNB1 KCNC1 KCNC4 KCNH1 KCNH2 KCNMB2 KCNN2
KCNQ2 KCNS1 KCTD10 KCTD12 KCTD6 KDELR2 KHDRBS1 KIF13A KIF2A KIFC3 KIT KLF16 KLF2 KLF3 KLF5 KLHDC8A KLHL13 KLHL9 KLRG1 KNDC1 KRAS KSR1 LAD1 LAMC1 LANCL3
LATS2 LBR LBX1 LDLRAD3 LEF1 LEFTY2 LEMD2 LENG8 LHFPL2 LIME1 LIMS1 LLGL1 LMNB1 LMX1A LMX1B LNPEP LOX LPGAT1 LRIG1 LRP11 LRP1B LRPAP1 LRRC14 LRRC41 LRRC42
LRRC47 LRRC58 LRRC8C LRRN2 LUC7L2 LYPLA1 MAD1L1 MAN1A2 MAN1C1 MAN2A1 MAP1LC3A MAP2K1 MAP2K4 MAP3K14 MAP3K2 MAP3K5 MAP3K6 MAP4K4 MAP4K5 MAPK14 MAPK6 MAPK8 MAPK9 MAPRE3 MARCKS
MARK1 MARVELD1 MBD1 MCL1 MCM2 ME2 MECR MED9 MEF2A MEGF9 MESP1 MFN2 MGAT4B MIB1 MID2 MINK1 MKRN1 MLLT6 MORF4L1 MPDZ MPP3 MRPL9 MSH2 MTDH MTMR12
MTMR3 MXD1 MXD4 MXI1 MYCN MYO1D MYO5A MYOD1 MYRIP NAGLU NANOS1 NAP1L4 NBL1 NCK1 NCKAP1 NCOA5 NCOA7 NDUFA13 NEK7 NELL2 NEO1 NETO1 NFATC2 NFATC3 NFE2L1
NFIB NHERF2 NIN NKD1 NKX2-4 NKX6-1 NKX6-2 NODAL NOTCH2 NOTCH4 NPAS2 NPM3 NPR3 NPTXR NR2F2 NR5A1 NRIP1 NRXN2 NTSR2 NUAK1 NUDT4 NUP50 OAS2 OGT OLFM1
OLIG2 ONECUT1 ONECUT2 ONECUT3 OPRD1 OSTM1 OXCT1 P2RX4 P4HA2 PANK1 PARD3 PARD6B PARP12 PAWR PAX6 PBX3 PCBD2 PCCB PCDH7 PCOLCE2 PDCD4 PDCD7 PDE3B PDE4A PDE5A
PDE8A PDGFA PDGFC PDIK1L PDK1 PDPN PDRG1 PDSS1 PDZRN3 PEF1 PEG10 PELI2 PER2 PEX6 PGLS PHC1 PHF13 PHF6 PHLDA2 PHLDA3 PHLDB1 PHTF2 PITPNA PKD1 PKD2
PKIA PKN1 PKN2 PKNOX2 PKP4 PLAU PLCG1 PLCG2 PLCL2 PLD5 PLEKHA1 PLEKHH2 PLEKHJ1 PLEKHO1 PLXNA1 PNRC1 POFUT4 POLG POLR3E POM121 POP5 POU2F3 POU3F2 POU4F1 POU5F1
PPA1 PPA2 PPM1A PPM1G PPM1L PPP1R3F PPP1R9A PPP2R5E PPP3CB PPP3CC PRDM4 PRKAA1 PRKAB2 PRKACA PRKCI PRKG1 PRMT8 PRSS12 PTBP1 PTBP2 PTGES3 PTGFRN PTMA PTP4A1 PTPN11
PTPRA PUM1 PUM2 PURA RAB23 RAB38 RAB3IP RABGEF1 RAC3 RAD52 RAD54L2 RALBP1 RALGDS RALGPS2 RALY RAN RANBP1 RANBP2 RANBP9 RAP1GDS1 RASIP1 RASSF5 RBBP7 RBM14 RCAN1
RCE1 RDX REEP1 RERG RET RFXAP RGS10 RGS17 RGS9BP RHEBP1 RHOBTB3 RHOF RHOG RHOU RIMS2 RIPK1 RMND5A RNF126 RNF138 RNF170 RNF38 RPIA RPL21 RPL26 RPL28
RPS27A RPS8 RRM2B RSPO1 RSPO4 RYBP SAC3D1 SALL3 SASH1 SATB2 SAV1 SBK1 SCCPDH SCMH1 SCRIB SCRT1 SCX SEC24B SEC63 SEH1L SEMA6A SEMA7A SENP6 SEPHS1 SERBP1
SERTAD4 SESTD1 SETD5 SETD7 SFPQ SFRP1 SFT2D2 SGPP1 SH2D1A SH3RF1 SHE SIN3A SIRPA SIRT1 SIX1 SKI SKIL SLC12A2 SLC18A1 SLC1A4 SLC23A2 SLC24A4 SLC25A10 SLC25A13 SLC25A28
SLC25A36 SLC29A4 SLC2A13 SLC30A1 SLC30A4 SLC30A9 SLC31A2 SLC35A3 SLC35B4 SLC35D3 SLC35H1 SLC38A2 SLC39A10 SLC41A2 SLC5A11 SLC5A6 SLC6A6 SLC6A7 SLC7A3 SLC9A2 SLCO2A1 SLITRK5 SLMAP SLTM SMAD2
SMAD5 SMAD7 SMARCA2 SMS SNAPC2 SNTA1 SNTB1 SNTB2 SNX13 SNX24 SOCS2 SORCS3 SOX11 SOX12 SOX21 SOX30 SOX4 SP8 SP9 SPAG9 SPATS2 SPRED1 SPRY1 SPRY2 SREBF2
SRF SRPK1 SRRM1 SSBP3 SSR1 ST3GAL2 ST6GALNAC2 STAC STK35 STK38L STMN1 STMN2 STRAP SULF2 SUMO3 SYF2 SYPL2 SYT14 SYT2 TAF5 TANC1 TANK TBC1D10A TBC1D13 TBC1D9
TBL1XR1 TBX1 TBX3 TCEA3 TCERG1L TCF15 TCF3 TDRD3 TESC TEX264 TGFBR1 TGM3 TGOLN2 THBS2 TIMD4 TIMP2 TLE1 TM2D3 TM9SF1 TMBIM1 TMED2 TMEM132D TMEM42 TMEM64 TMEM65
TMEM9B TNPO1 TOLLIP TOMM40L TOP2B TOPORS TRH TRIB2 TRIM24 TRIM28 TRIM36 TRIM39 TRIM44 TRIM8 TSPAN14 TSPAN2 TSPAN9 TTK TUSC1 TXNDC5 TXNRD3 TYRO3 UBA52 UBAP2L UBE2D1
UBE2E3 UBE2F UBE2I UBE2J1 UBE2N UBE2O UBE2Q2 UBE2V2 UBE3A UBE3C UBQLN1 UCK2 UHRF2 ULK2 UNC5B UNC5C UNCX UPF1 UROS USP10 USP13 USP15 USP25 USP28 USP3
UTF1 VAMP3 VANGL1 VAV2 VAV3 VEGFB VPS13A VPS37A VPS54 VWA2 WAC WASL WDFY3 WDR1 WDR47 WEE1 WHRN WIPI2 WNT1 WNT4 WNT6 WRNIP1 WSB2 WTIP WWC2
XBP1 XKR4 XPO6 XRN2 YAF2 YARS2 YBX2 YEATS2 YLPM1 YPEL5 YRDC YTHDF1 YTHDF2 YWHAG YWHAZ YY1 ZBTB1 ZBTB17 ZBTB37 ZCCHC14 ZCRB1 ZDHHC2 ZDHHC20 ZFP36L1 ZFP36L2
ZFX ZHX3 ZMYND19 ZNRF2 ZSWIM5 ZXDC

Set: TCF3-18467660-MESCS-MOUSE
Study: PMID:18467660
